GO term: positive regulation of cytoplasmic mRNA processing body assembly
Species: Sus scrofa
Database: Gene Ontology annotations
Description: Any process that increases the rate, frequency, or extent of the aggregation, arrangement and bonding together of proteins and RNA molecules to form a cytoplasmic mRNA processing body.
Identifier: GO:0010606
Parent terms: is a regulation of cytoplasmic mRNA processing body assembly; is a positive regulation of organelle assembly
Regulates: positively regulates P-body assembly
Aspect: biological process
Evidence codes: IEA electronic annotation

Genes annotated directly: involved in, IEA (4):
- PAN2 (poly(A) specific ribonuclease subunit PAN2)
- PAN3 (poly(A) specific ribonuclease subunit PAN3)
- CNOT6 (CCR4-NOT transcription complex subunit 6)
- CNOT1 (CCR4-NOT transcription complex subunit 1)
